DAP (Homo sapiens): relations recorded in curated interaction databases

DAP interacts with HNRNPL (BioGRID) [PMID 28611215]; HTRA4 (IntAct/BioGRID) [PMID 31470122]; MAN2C1 (BioGRID) [PMID 33961781]; PIK3CA (IntAct) [PMID 34591642]; RACK1 (BioGRID) [PMID 35271311]; RBM8A (BioGRID) [PMID 35271311]; SEC61B (BioGRID) [PMID 35271311]; SETDB1 (IntAct/BioGRID/HPRD) [PMID 16169070]; ZRANB1 (BioGRID) [PMID 35944360].